Organism: Homo sapiens
Source: Harmonizome dataset Pathway Commons Protein-Protein Interactions
Set type: interacting protein
Association: protein-protein associations from low-throughput or high-throughput protein-protein interaction data
Measurement: association by data aggregation

Genes (837):
AASS, ABCB7, ABCD3, ABCF1, ABCF3, ACOT8, ACTB, ACTL6A, ACTR1A, ACTR2, ADNP, ADRM1, AFG2A, AGK, AHNAK, AIFM1, AKAP8, AKAP8L, ALDH18A1, ALDH1B1, ALG1, ANAPC1, ANAPC2, ANAPC7, ANLN,
ANXA11, ANXA7, AP1B1, AP1G1, ARCN1, ARF4, ARFIP1, ARGLU1, ARHGEF1, ARHGEF2, ARID1A, ARL1, ARRB2, ASPH, ASS1, ATP1A1, ATP2A2, ATP5F1A, ATP5F1C, ATP5MF, ATP5MK, ATP5PO, ATXN10, AURKB, BAG2,
BAZ1A, BCAS2, BCLAF1, BCR, BID, BRD2, BRD4, BRD7, BRD8, BSG, BTAF1, BUB1, BUB1B, BUB3, BZW1, C1QBP, CAD, CANX, CAPG, CAPZA1, CARD10, CCDC85C, CCN1, CCNB1, CCT2,
CCT3, CCT4, CCT5, CCT6A, CCT7, CCT8, CDC16, CDC20, CDC23, CDC27, CDC42EP1, CDC5L, CDC73, CDIPT, CDK1, CDK9, CDKN2AIP, CEPT1, CFL1, CHD1L, CHD4, CHD8, CHEK1, CHERP, CHTF18,
CKAP5, CLASP1, CLINT1, CLN6, CLPP, CLPX, CNOT1, CNOT10, CNOT12, CNOT3, COPA, COPB1, COPB2, COPG1, COPG2, COPS5, COXFA4, CPSF2, CPSF3, CPSF7, CSE1L, CSTF3, CTNNA1, CTNND1, CTSB,
CUL1, CUL3, CWC15, CYB5R3, DARS1, DCLRE1B, DCTN2, DDB1, DDOST, DDX1, DDX17, DDX19A, DDX19B, DDX20, DDX39A, DDX39B, DDX3X, DDX41, DDX42, DDX47, DDX5, DDX52, DDX6, DEPDC7, DHX15,
DIAPH1, DIDO1, DIMT1, DMAP1, DNAJA1, DNAJA2, DNAJA3, DNAJA4, DNAJB1, DNAJB11, DNAJB6, DNM1L, DNM2, DOCK5, DOCK8, DPM1, DRG1, DSP, DTYMK, DYNC1H1, DYNC1LI1, DYNC1LI2, E2F1, ECPAS, ECT2,
EDC4, EEF1A1, EEF1G, EFTUD2, EHD1, EHD4, EHMT1, EIF2B4, EIF2D, EIF2S3, EIF3A, EIF3B, EIF3C, EIF3D, EIF3E, EIF3F, EIF3G, EIF3H, EIF3I, EIF3K, EIF3L, EIF4A1, EIF4A2, EIF4A3, EIF4ENIF1,
EIF4G2, EIF5B, ELAVL1, ELF2, ELOC, ELP1, EMD, ENAH, EP400, EPB41L3, EPPK1, EPRS1, EPS8L2, ERAL1, ERCC1, ERCC3, ERCC6L, ERP44, ESYT2, ETF1, ETFA, ETV6, EWSR1, EXOC2, EXOC4,
EXOC5, EXOC7, EXOSC10, FAF1, FAF2, FANCD2, FANCI, FAR1, FASN, FBL, FBXW7, FBXW8, FECH, FEN1, FERMT1, FHOD1, FKBP8, FOXK1, FOXK2, FUS, GANAB, GAPDH, GATAD2A, GCDH, GCN1,
GEMIN4, GEMIN6, GLUD1, GMPS, GNAS, GNB3, GOLGB1, GPS2, GRB2, GSDME, GTF2I, GTF3C1, GTF3C2, GTF3C3, GTF3C4, GTF3C5, GTF3C6, GTPBP1, GULP1, H2BC13, HACD3, HACL2, HADHA, HADHB, HASPIN,
HAUS7, HAX1, HBS1L, HDAC1, HDAC2, HDAC6, HDLBP, HEATR1, HELLS, HIC2, HIGD1A, HIP1R, HIRA, HLTF, HNF4A, HNRNPA0, HNRNPA2B1, HNRNPC, HNRNPF, HNRNPH1, HNRNPK, HNRNPM, HNRNPU, HSD17B12, HSP90AA1,
HSP90AB1, HSP90B1, HSPA12A, HSPA4, HSPA4L, HSPA5, HSPA6, HSPA8, HSPB1, HSPBP1, HSPD1, HSPH1, HUWE1, HYOU1, IARS1, IDH3A, IDH3B, IDH3G, IFIH1, IGF2BP1, IGF2BP2, ILF2, IMMT, IMPDH2, INTS1,
INTS3, INTS6, INTS8, IPO13, IPO4, IPO5, IPO7, IPO9, IQGAP1, IQGAP2, IQGAP3, IRAK1, IRS4, ITPK1, KANSL1, KDELR2, KDM1A, KHDRBS1, KIF11, KIF21A, KIF2C, KIF4A, KNL1, KPNA2, KPNA4,
KPNB1, LAGE3, LARS1, LAS1L, LENG9, LETM1, LIMS1, LMNA, LMO7, LONP1, LRPPRC, LRRC1, LRRC40, LRWD1, LYPLAL1, LZTR1, MACF1, MAD1L1, MAD2L1, MAGED1, MAGED2, MAGEE2, MAIP1, MAP2K4, MAP2K7,
MAP7, MAPKAP1, MARK2, MARS1, MAT2A, MATR3, MAX, MBD3, MCM4, MCM6, MCM7, MDC1, MDN1, MED12, MED12L, MED16, MED4, MELK, MGME1, MICOS13, MLF2, MMS19, MOGS, MPP2, MRE11,
MRPS22, MRPS34, MSH2, MSH3, MSH6, MTA1, MTA2, MTA3, MTHFD2, MTREX, MVP, MYBBP1A, MYC, MYH9, MYO15B, MYO1D, MYO5C, MYO9A, MYO9B, NACC1, NAP1L1, NAT10, NBN, NCAPD2, NCAPH,
NCOR1, NDC80, NDUFA5, NDUFA8, NDUFS1, NDUFS2, NDUFS3, NEK9, NELFB, NF1, NFKB2, NIBAN2, NIPBL, NONO, NOP56, NPM1, NRG1, NSF, NSUN5, NUCLEOLIN, NUDC, NUDT21, NUF2, NUP107, NUP133,
NUP153, NUP155, NUP205, NUP93, OAT, ORC2, ORC3, OSBPL3, OSBPL8, OSGEP, OXSR1, P4HA1, PAK4, PARP1, PARVA, PARVB, PAXIP1, PCBP1, PCBP2, PCNT, PDIA6, PDLIM7, PFKM, PFKP, PGRMC1,
PHB1, PHB2, PHGDH, PI4KA, PICALM, PKN2, PLEC, PLK1, PLOD3, PLRG1, PNN, POLD1, POLDIP2, POLE, POLR1C, POLR2A, POLR2B, POLR2H, POLR3D, POLR3E, PPFIA1, PPM1D, PPP1CA, PPP2CA, PPP2R1A,
PPP2R5C, PPP2R5E, PPP6C, PPP6R3, PPT1, PRCC, PRKDC, PRMT6, PRP4K, PRPF19, PRPF3, PRPF6, PRPF8, PSIP1, PSMA1, PSMA2, PSMA3, PSMA4, PSMA5, PSMA6, PSMA7, PSMB1, PSMB3, PSMB4, PSMB5,
PSMB7, PSMC1, PSMC2, PSMC3, PSMC4, PSMC5, PSMC6, PSMD1, PSMD11, PSMD12, PSMD13, PSMD2, PSMD3, PSMD4, PSMD6, PSMD8, PSME4, PSTPIP2, PTBP1, PTBP2, PTBP3, PTGES2, PTPN14, PUM1, RAB1B,
RAB7A, RACGAP1, RAD18, RAD23A, RAD23B, RAD50, RAF1, RALY, RANBP2, RANGAP1, RARS1, RAVER1, RBBP4, RBBP5, RBBP7, RBM17, RBM39, RBM4, RBM45, RBM7, RBMX, RCN2, RCOR1, RFC2, RFC3,
RFC4, RFC5, RFX1, RFX5, RHBDD2, RIF1, RNF130, RNF17, RNF32-DT, RNGTT, RNH1, ROCK2, RPL13, RPL18, RPL21, RPL22, RPL23, RPL24, RPL29, RPL3, RPL31, RPL5, RPL6, RPL7, RPLP0,
RPLP1, RPN1, RPN2, RPP30, RPS13, RPS27, RPS6KA4, RPS6KB2, RPS7, RRM2, RTCB, RUVBL1, RUVBL2, RXRB, S100A11, SARS1, SART1, SCAF8, SCO2, SCRIB, SCYL2, SDF2L1, SDF4, SDHA, SEC22B,
SEC23A, SEC24C, SEC61A1, SEC61B, SEH1L, SENP3, SEPTIN9, SETX, SF3A1, SF3A2, SF3A3, SF3B1, SF3B2, SF3B3, SFI1, SFPQ, SHC1, SHOC2, SHROOM3, SIN3A, SKP1, SLC16A1, SLC1A5, SLC25A1, SLC25A10,
SLC25A11, SLC25A12, SLC25A13, SLC25A19, SLC25A21, SLC25A22, SLC25A3, SLC25A33, SLC25A4, SLC25A6, SLC2A1, SLC39A7, SLC3A2, SLC7A5, SLIT2, SMARCA5, SMARCAD1, SMARCB1, SMARCC1, SMARCC2, SMARCD1, SMARCE1, SMC1A, SMC2, SMC3,
SMC4, SMCHD1, SMN2, SNAPC4, SNRNP200, SNRNP40, SNRNP70, SNRPA, SNRPA1, SNRPD1, SNRPD3, SNRPE, SNRPF, SNW1, SNX12, SNX2, SPEN, SPTAN1, SPTBN1, SPTLC1, SQOR, SQSTM1, SREK1, SRP54, SRP68,
SRP72, SRPRB, SRRM1, SRSF1, SRSF4, SRSF7, SSR1, SSR3, SSR4, SSUH2, STAB1, STAG2, STAT1, STAT2, STAT3, STIP1, STK24, STT3A, STUB1, SUCLA2, SUCLG1, SUGT1, SUMO1, SUPT16H, SYMPK,
TAF1, TAF15, TAF5L, TANC2, TARDBP, TARS2, TBL1XR1, TCP1, TECR, THAP1, THOC2, THRAP3, TIAL1, TIMM13, TIMM23, TIMM50, TIMMDC1, TLN1, TLN2, TMED10, TMEM33, TMOD3, TMPO, TNFAIP2, TNPO1,
TOMM22, TOMM70, TOP1, TOP2A, TP53, TP53BP1, TPR, TPX2, TRAFD1, TRAP1, TRIM21, TRIM28, TRIP13, TRMT1L, TRRAP, TRUB1, TSG101, TTC27, TUBA1A, TUBA1B, TUBA1C, TUBA4A, TUBB, TUBB2B, TUBB3,
TUBB4A, TUBB4B, TUBB6, TUBG1, TUBGCP2, TUBGCP3, TUBGCP4, TWF1, TYSND1, U2AF1, U2AF2, U2SURP, UBA5, UBC, UBD, UBE2M, UBE2N, UBE2S, UBE3C, UBL4A, UBN1, UBR2, UBR4, UCHL5, UMPS,
UNC45A, UPF1, UPF2, USO1, USP10, USP24, USP39, USP7, VCP, VDAC1, VIM, VPS33A, VPS33B, VPS36, VPS51, WDR18, WDR33, WDR6, WDR77, WRNIP1, XPO1, XPO5, XPOT, XRCC5, XRCC6,
XRN1, XRN2, YEATS4, YLPM1, YWHAB, YWHAE, YWHAQ, ZBTB7C, ZC3HC1, ZNF121, ZNF281, ZNF638

Gene set: PELO
pelota homolog (Drosophila). This gene encodes a protein which contains a conserved nuclear localization signal. The encoded protein may have a role in spermatogenesis, cell cycle control, and in meiotic cell division. [provided by RefSeq, Jul 2008] (NCBI Entrez Gene Database, 53918)
Link: http://www.ncbi.nlm.nih.gov/gene/53918
